Organism: Drosophila melanogaster
Source: FlyBase phenotype annotations (phenotypic class, or the anatomical structure affected)

Genes whose perturbation gives this phenotype (2):
- Uch (Ubiquitin carboxy-terminal hydrolase): Uch<KO> PMID:38212312; Uch<C93S> PMID:38212312
- yl (yolkless): yl<1> (female) PMID:2886508; yl<26> (female) PMID:2886508; yl<11> (female) PMID:2886508; 17 more

Phenotype: adult hemolymph
Hemolymph of the adult circulatory system.
Identifier: FBbt:00003151
Synonyms: adult haemolymph
Parent terms: is a hemolymph; part of adult circulatory system
